Organism: Saccharomyces cerevisiae S288C
Source: Gene Ontology annotations
Aspect: biological process
Evidence codes: IGI genetic interaction

Genes annotated directly (4):
- HXT16 (hexose transporter HXT16): involved in, IGI with HXT13, HXT4, HXT1, HXT5 PMID:26996892
- HXT15 (hexose transporter HXT15): involved in, IGI with HXT13, HXT4, HXT1, HXT5 PMID:26996892
- HXT17 (hexose transporter HXT17): involved in, IGI with HXT13, HXT4, HXT1, HXT5 PMID:26996892
- HXT13 (hexose transporter HXT13): involved in, IGI with HXT4, HXT1, HXT5, HXT12 PMID:26996892

GO term: sorbitol transmembrane transport
The directed movement of sorbitol across a membrane. Sorbitol, also known as glucitol, is the hexitol derived by the reduction of the aldehyde group of glucose.
Identifier: GO:0015795
Synonyms: glucitol transport
Parent terms: is a polyol transmembrane transport; is a carbohydrate transmembrane transport
